# platelet formation

Organism: Rattus norvegicus
Source: Gene Ontology annotations
Aspect: biological process
Evidence codes: IBA biological aspect of ancestor; IEA electronic annotation; ISO sequence orthology; ISS sequence or structural similarity; TAS traceable author statement

The process in which platelets bud from long processes extended by megakaryocytes.

Genes annotated directly (6):
- Actn1 (actinin, alpha 1): involved in, ISO
- Gata1 (GATA binding protein 1): acts upstream of or within, ISO | involved in, IEA; ISO
- Mpig6b (megakaryocyte and platelet inhibitory receptor G6b): acts upstream of or within, ISO | involved in, ISS; IBA
- Mpl (MPL proto-oncogene, thrombopoietin receptor): acts upstream of or within, ISO | involved in, IBA
- Nbeal2 (neurobeachin-like 2): involved in, IBA; IEA; ISO
- Ppbp (pro-platelet basic protein): involved in, TAS PMID:11785982

Genes annotated directly: involved in, IEA; ISO (4):
- Ptprj (protein tyrosine phosphatase, receptor type, J)
- Tubb1 (tubulin, beta 1 class VI)
- Wdr1 (WD repeat domain 1)
- Zfpm1 (zinc finger protein, multitype 1)

Genes annotated directly: acts upstream of or within, ISO (9):
Clec1b, Ep300, Mfap2, Ptpn11, Ptpn6, Srf, Tal1, Vps33a, Zfp385a

Genes annotated directly: involved in, ISS; ISO (4):
- Myh9 (myosin, heavy chain 9)
- Mef2c (myocyte enhancer factor 2C)
- Cib1 (calcium and integrin binding 1)
- Tpm4 (tropomyosin 4)

Identifier: GO:0030220
Synonyms: platelet extrusion
Parent terms: is a myeloid cell differentiation; is a anatomical structure formation involved in morphogenesis; part of platelet morphogenesis
